positive regulation of Wnt signaling pathway, calcium modulating pathway
Xenopus laevis, Gene Ontology annotations

Any process that activates or increases the frequency, rate or extent of the series of molecular signals initiated by binding of a Wnt protein to a receptor on the surface of the target cell where activated receptors leads to an increase in intracellular calcium and activation of protein kinase C (PKC).

Identifier: GO:0045813
Synonyms: positive regulation of frizzled-2 signaling pathway; positive regulation of frizzled-2 signalling pathway; positive regulation of Wnt receptor signaling pathway, calcium modulating pathway; positive regulation of Wnt-activated signaling pathway, calcium modulating pathway; up regulation of frizzled-2 signaling pathway; up-regulation of frizzled-2 signaling pathway
Parent terms: is a regulation of Wnt signaling pathway, calcium modulating pathway; is a positive regulation of non-canonical Wnt signaling pathway
Regulates: positively regulates Wnt signaling pathway, calcium modulating pathway
Aspect: biological process
Evidence codes: ISS sequence or structural similarity

Genes annotated directly (1):
- vangl2.L (VANGL planar cell polarity protein 2 L homeolog): acts upstream of or within, ISS PMID:11867525
